# BATF (basic leucine zipper ATF-like transcription factor)

Organism: Homo sapiens
Source: ChEA3, ReMap ChIP-seq library
Content: genes near the strongest ChIP-seq peaks of the factor, merged over experiments

Putative targets (1448):
CIITA, UBC, PMAIP1, MIR5188, BLK, CD74, MIR623, RNU6-927P, CCR7, PTP4A2, MIR155, TNFRSF13B, LINC02397, LINC02090, NXPE4, TRAJ34, TRAJ33, TRAJ35, TRAJ32, TRAJ36, USP3, TRAJ37, FAM167A, DUSP10, TRAJ31,
MIR155HG, TRAJ38, TRAJ39, TRAJ30, TRAJ40, LINC01816, TRAJ29, TRAJ41, TRAJ42, TRAJ28, LINC02541, TRAJ27, TNFRSF8, TRAJ43, IL21R, NEAT1, TRAJ26, TRAJ44, ARHGAP26-IT1, TRAJ25, CASC19, TRAJ45, TRAJ24, TRAJ23, TRAJ46,
TRAJ47, TRAJ22, TRAJ21, TRAJ20, TRAJ19, TRAJ18, CD44, TMSB4X, TRAJ17, TRAJ16, TRAJ14, RNU6-710P, TRAJ13, TRAJ12, TRAJ48, TNIP1, TRAJ11, RN7SL42P, TRAJ10, MPEG1, TRAJ49, MIR4526, IL10, H3C11, TRAJ9,
H4C13, MT-TH, MT-ND4, MT-TS2, MT-TL2, MT-ND5, MT-ND4L, MT-TR, LAPTM5, TRAJ50, MT-ND3, MT-TG, SH2B3, PIK3R5, TRAJ7, MT-CO3, CD86, MT-ATP6, H1-5, MT-ATP8, MT-TK, MT-ND6, MT-TE, MT-CYB, TRAJ6,
RNU6-451P, MT-CO2, MT-TD, MT-TS1, RN7SL28P, TRAJ5, H2AC16, TRAJ4, TRAJ52, MT-CO1, MT-TY, MT-TT, MT-TC, HERPUD1, MT-TN, TRAJ3, MT-TA, MT-TP, MT-TW, TRAJ2, GPR55, MREG, TRAJ1, GPR15, TRAC,
MT-ND2, MT-TM, MT-TQ, MT-TI, MALAT1, MIR4736, MT-ND1, MT-TL1, SLAMF1, KCNN4, PFKFB3, IER5, PTPN1, BATF, AKIRIN2, DUSP22, LINC02332, TRAJ53, FNBP1, LINC01686, MT-RNR2, ILDR1, MT-TV, MSC, TRAJ54,
H2AC4, CXXC5-AS1, MIR142, RDUR, H3C2, H2BC3, H3C3, SMG9, SMIM14, PLA1A, ARHGAP17, LINC02498, MIR4420, CXXC5, RNU6-390P, MT-RNR1, MT-TF, RUNX3, RN7SKP78, ZFP36L1, IL19, RFTN1, TRAJ56, GPR183, RNU7-11P,
TRAJ57, LTA, LINC02205, BMF-AS1, APBB1IP, H4C2, RNU2-60P, TRAJ58, RN7SL466P, TSPOAP1, H1-2, GCSAM, H3C12, H2AC17, LINC01348, H2BC17, MIR548AC, TRAJ59, MIR3155A, TNF, LINC00578, NEDD9, RGS16, MIR612, RNU6-645P,
IL2RA, TRAJ61, ADAM19, PTPRJ-AS1, SMAD3, RNU6-777P, IRF2BP2, BCL2A1, PCBP1-AS1, DDIT4, DDIT4-AS1, CD226, MACC1, FCRLB, RNA5SP127, SLC38A2, S1PR1, IER3-AS1, FLOT1, RHOH, IER3, MAP3K8, BHLHE40-AS1, LINC01627, LINC02265,
CCR6, BHLHE40, DLEU2, ST8SIA4, BMF, H2BC15, EED, H2AC15, H4C8, MIR4530, H4C12, ANKRD33B, H3C10, H2AC13, ZFP36, H2BC13, H2AC14, H2BC14, RNU7-26P, MAP3K14, TSPOAP1-AS1, CDK6, POLI, MIR3945, ANKRD33B-AS1,
MIR567, PLEKHG2, NFKBIZ, MIR21, ZNF460, ZNF460-AS1, H4C1, TCF7, H4C11, CD58, GPR132, IFNAR2, TRDV3, RNU6-522P, SLC15A4, GDI2, RMI2, LINC01023, BFSP2-AS1, NDUFV2, SLC25A19, TVP23A, RN7SL353P, GPR25, SUPT4H1,
SUSD6, NINJ2, LINC00881, CRYGS, RN7SL649P, ASXL1, LTB, H3C1, RN7SL121P, UBALD2, TAGAP, GPR18, CCDC9, CIMAP1B, ATF5, MSC-AS1, TNFSF9, LINC01160, ITGAL, DUSP5, CD83, CDKN1B, CTSC, KLHL6, FGR,
KLHL6-AS1, TICAM2, RNU6-450P, LINC02029, RNY4P16, MIR3142HG, IL4I1, SOCS1, ASB2, RN7SL672P, MIR4659A, NUP62, TYMP, BBC3, AMN1, MIR1208, MIR7846, TNFRSF1B, CDC42SE2, LINC01619, LINC00158, MIR3945HG, RNA5SP104, DNASE1L3, P2RY8,
RGS1, SKIL, EHF, DOK1, CD70, GPR19, TLR10, BTG1, PLEKHH3, MIR4269, LINC02413, KCNQ5-IT1, LINC01845, JAML, RNVU1-32, MIR4799, TRAF1, AUP1, UPF2, TRABD2A, CLDND1, SCARB1, INPP5D, LINC02455, RNU6-1149P,
HTRA2, TCP10L2, RN7SL211P, GLRX5, SLC1A4, MIR3190, GASAL1, DUSP12, TIFA, SCARNA13, ORAI2, NAPSA, ALPK1, LOXL3, TMSB10, ATP6V1G2, IRF5, ITGB1-DT, CCR9, H1-1, H2BC10, CLECL1, MIR5196, ATXN1L, IST1,
LST1, IL10RA, RNY1P10, MIR4750, ADPRH, DUSP2, DQX1, MIR548H2, SORL1, RAB8A, INAVA, HIC1, CNTNAP1, RNU7-45P, MYB, SMG6-IT1, ARID5B, RNU2-6P, GPR107, H3C8, SNHG10, UBE2J1, CASP9, MIR3142, RNA5SP443,
PDE4A, RN7SKP193, MIR6132, ANKRD13A, DNAJC16, SCO2, FFAR1, MGME1, SNX5, MIR4751, LINC02255, NFKBIL1, KCNQ5, NR3C1, MIR1207, CCR10, PIK3R6, DENND2D, SYK, LINC02245, MIR223, ATP6V1G2-DDX39B, SLAMF7, NABP1, LINC00528,
TRDC, RAB11FIP1, KCNC3, H3C4, TRIM69, MIR4505, LINC02288, ACSL1, CCR5, MIR5092, LAMC1, B2M, SH3BP5, CBFA2T3, ALCAM, ISCU, PATL2, H2AC7, FBXW11, CCND2, LINC00385, CDC37, H2BC7, APOLD1, CMKLR1,
LINC01962, ANXA6, CHI3L2, INPP5F, SART3, TAB2, SERTAD2, TRAF3IP3, GIT2, H4C5, RN7SL328P, TNP2, MIR1181, MIR3194, MIR6881, BORCS6, SNORD17, RNU6-454P, IRF2BPL, LINC02694, BCAT1, HBS1L, IL22, CLEC16A, KLF6,
MIR212, RNU7-181P, CD274, CCL22, TANK, LINC01629, RNU4-25P, AP3M2, MIR5194, RN7SL491P, CD48, BCL11A, MIR132, HSH2D, IRF4, LINC02324, MED29, CASP7, CYLD, RNU6-230P, BID, RNU6-638P, MIR3181, PAF1, MIR548C,
CYREN, CCND2-AS1, RABGAP1L, MIR4323, ALPK2, SOCS3, FFAR3, PRM1, PRKCB, PRM3, AICDA, H4C4, TTN-AS1, RNA5SP158, JUNB, MIR548O, NUBP1, CYRIA, STAT3, KLHDC7B, TRAF3, RN7SL174P, DEXI, RN7SL236P, RAB8B,
CD69, AFF1, TRAF4, STK17B, MIR5684, PDCD1LG2, MATN1, RNU6-970P, LINC00384, PGS1, FFAR2, PRM2, CDC42BPG, MIR4453HG, FBXW7, MIR4453, MIR7850, SUB1, H2BC8, DIPK1A, MIR4425, LINC01063, H2AC8, SIAH2, H2BC12,
RNU6-548P, RN7SL692P, PRDM1, H2AC12, ATP6V0A2, RNASEL, TAGLN2, RBM17, MIR3143, HCG20, SIAH2-AS1, RNU6-535P, SP110, RN7SL668P, MTDH, GPR160, H4C9, GAPLINC, LRCH1, TMEM243, ODF1, LINC01215, TFEB, KSR1, CFLAR,
TRIM7, TUBB, RNU4-38P, RNU7-169P, MIR4462, WDFY4, SNHG15, ZBTB17, LINC02132, SLC35B2, SPRED2, DDHD1, EHD1, INPP4A, CX3CL1, TTC39C, MIR3188, JUND, ABI3, BCL2L10, SNORA9, PARP15, MCOLN2, COTL1, GNGT2,
ARAP2, CXCR3, AFTPH, FCRLA, MIR4647, SNORA108, AURKB, IL15, MIR146A, MR1, NRROS, EPC2, PIGX, MIR4645, DDX39B, TUBB4A, KCNN3, LINC01585, DDX39B-AS1, SBF2-AS1, ZC3H12D, TRDJ3, NCOA7, RNU7-61P, NR1H2,
PEX26, VLDLR, VASP, ABHD6, ASTL, RN7SL38P, TMEM107, TLX2, RN7SL798P, MIR4668, MIR222HG, LINC02175, TTC39C-AS1, SEPTIN6, TLCD1, GAB2, FNTB, LINC00690, TMED7-TICAM2, TNFAIP3, RN7SL632P, LINC01152, LY86, ARHGDIB, GADD45B,
AGPAT5, TUBG2, ODAD1, RN7SL356P, MCPH1-AS1, TNFSF14, H3C6, MAP2K1, SNORD118, NAA50, TIPIN, ENO3, LINC00324, ASAP1, ADO, MPZL3, SEPHS2, ATP6V1A, CCM2, ANKRD12, PLGRKT, PFN1, PIK3CG, CYRIB, CETP,
DNAI3, DTX4, AKT1S1, EMP3, RNA5SP302, TMED7, HSP90AB1, PNKP, NDUFV2-AS1, RN7SL2, FAM9C, RNU4-73P, WDR25, REL-DT, MYO1G, ITPRIPL2, SNORD84, CLIC4, H2AC11, MIR192, SCIMP, GPR31, REL, RAPGEF1, CAMK4,
HSPH1, MMD, MIR194-2, ACKR3, H2BC11, MDC1, WARS1, RN7SKP141, FBXL18, RASSF3, NCR3, USP48, MIR6729, DIAPH1, MIR6774, MIR619, EGOT, NR4A3, CFLAR-AS1, LINC02574, LINCMD1, TAB2-AS1, FRMPD2, SERPINB9P1, TBC1D17,
CDK17, LINC01094, MIR4262, MIR3681HG, MYOSLID, CLEC17A, SP140, MIR4513, FABP5, IKZF1, MIF4GD, UBE2G1, FAM3C, RNU7-14P, NCF2, HSP90B1, PANDAR, CORO1C, TMEM131L, UBASH3A, NEK8, TUBA8, IL1A, IZUMO4, FCER2,
RFC2, IL23R, RN7SL337P, MIR3652, MIR6076, TRIO, FBXO5, LINC01531, RNU5F-1, UBE2H, LINC00184, HCG27, MIR4506, VAMP2, CCR2, CDV3, PCBP1, RNU5B-4P, ROCR, GPR137, MOB3A, IL17A, RASA3, DAD1, H2BC6,
PER1, TRDJ2, MAPKAP1, RN7SL774P, TRPV2, OVCA2, GLI1, H1-3, SIPA1L1, RNU6-797P, PLCL2-AS1, KLF2, RNU6-1281P, GPR42, CD80, CDKN1A, PPP1R9B, FAM81A, CARINH, NOD2, RN7SL116P, MYO1E, SEMA4A, NEK6, BMP2K,
MIR194-2HG, SEC62, PRDX1, IL1R1, LINC02052, CCDC50, SLC25A11, CCNB1IP1, LINC01554, ATP8A1, BRD2, DNAJC18, HPS5, CCDC197, NFKBIE, PCGF1, MIR4708, EZR, SGCA, ADGRE5, UTS2B, GRHPR, STK38L, GTF2H1, MYL12B,
RNF167, VOPP1, EVI2B, LPXN, HMGN4, RNA5SP165, HLA-DMA, ELOA, EZR-AS1, PLEK, MIR133B, STK17A, SRP14-DT, HIVEP1, CSK, H2BC5, ZFP91, ZFP91-CNTF, GRPR, EML2-AS1, SENCR, PIM1, SRP14, MIR3922, RN7SL679P,
IL13, DENND4A, H4C6, AMPD3, DLGAP1-AS1, ZFAND3, WIPI1, TRDJ4, SLC1A5, CXCR4, HLA-DMB, LINC01754, MBNL1, RIC1, FER, RN7SL842P, NUCKS1, MIR6090, NFKBIA, INTS9, BLNK, IFNGR1, MARS1, RNU6-958P, HMBOX1,
DLGAP1-AS2, ZNF627, RNU6-204P, RNU6-792P, ELOF1, RNU6-1224P, VSIG4, ADORA3, MSL3, RN7SL288P, PPTC7, IL1R2, NIN, TH2LCRR, MIR330, ZC3H12C, H1-4, ARHGAP9, EIF1, EML2, RN7SKP226, DCAKD, ATF3, PARP9, SNORD93,
TMEM131, CD22, AGFG2, RNF157, MYL12A, SNORD4B, AEN, CYTH1, RN7SL820P, STARD5, DTX3L, DENND3, EPS15, RN7SKP11, YPEL5, EVI2A, ATP6V1E2, H3C7, RNA5SP95, ADM, TMEM132A, RPS16, RNY4P6, ARID3A, SNORD42A,
H4C7, RNU7-96P, TMC3-AS1, CD84, RNU6-176P, IGF2R, MATN1-AS1, RHOQ, HDAC3, RNU6-497P, MAPK8, H2BC9, NDUFB7, HEXB, ASMTL, SELPLG, IQCN, SUPT5H, AXIN2, ZFAT, RELL2, CIRBP, PRDX2, STX6, RNU6-563P,
ZBTB10, ADRB2, SH3KBP1, GRAP2, RNU6-418P, CENPM, NUMB, SYTL3, TMEM14EP, FCHSD2, RTN2, RNU2-52P, RPL31, LINC00589, RPPH1, MBNL1-AS1, PLEKHF2, LINC02099, ISG20, RAB29, CHD9, UBE2E1-AS1, PPP1R14B, PLCB3, PARP2,
DCUN1D3, ZCCHC8, ERI2, MYB-AS1, CNR2, CXCR5, LYRM1, PPAN-P2RY11, PPAN, SNORD126, LINC01841, RNU1-88P, ENC1, ECSCR, SPATA3-AS1, MIR1301, NEK7, MIR766, RNU6-157P, SNORD105, TMEM109, STX11, TUT7, RNU5D-1, CYBB,
SLC3A2, MIR3137, SNHG1, FAM53B-AS1, LNPEP, SH3BP2, SPATA3, STIM2, RN7SL709P, SNORD25, UBE2E1, SNORD105B, FTH1, SNORD26, SLC9A9, RNASE4, IFIT3, SNORD27, ANG, PARP14, SNORD4A, CCDC163, ARHGEF12, NMT1, MMACHC,
SNORD28, MEF2B, P2RY11, RNASE6, FGD6, LINC01132, HAVCR2, MIDN, ITK, SLC66A2, ZBTB20-AS5, HIVEP2, SLC41A2, MKLN1, ARRB2, RNU6-307P, VEZT, ATP1B1, LINC-PINT, SNORD30, PLEKHO1, MDFIC, NREP, INAFM1, IL21R-AS1,
LINC02227, MIR3198-1, KYNU, NAV2-AS3, ANGPTL6, SNORD22, SNHG26, AHNAK, SNORD43, SNX20, C1orf162, FKBP2, DYNLT1, MSGN1, TMEM116, CX3CR1, WDR74, RNU2-2, ERP29, LAT2, RNU7-29P, MIR222, TEX48, LBX2, RPL3,
TUBB6, ACTB, LINC02157, RNU4ATAC16P, NOP14-AS1, MIR4674, NALT1, SLC75A1, MFSD11, METTL23, JMJD6, NOTCH1, B4GALT1-AS1, CYTIP, MRPL39, PHF19, MIR625, CAMK1D, ARHGAP22, ADAP1, PIK3CD-AS1, MIR636, PPP1R15A, BIRC2, SIGLEC10,
RNU6-194P, IL2RB, LINC01252, RNU1-58P, MCM3, TP63, IRF8, RHEX, SRSF2, CD72, POU5F1, RIPOR2, GPX4, CACYBP, BACC1, EDEM1, FOXO1, MIR6883, SCAMP2, DNAJC15, LGALS3, LBX2-AS1, MIR221, LINC02390, MIR206,
CD27, TENT4B, B4GALT1, MIR6750, GORASP2, DTHD1, NXT1, RNA5SP327, SFMBT2, TNFRSF13C, RSRC2, ARF6, CXCL10, MIR6509, KNTC1, SNORD83A, SIT1, LINC01991, ITPKB, POLR2E, PIK3CD, F11R, TRIM41, MYO3B, XBP1,
JAK2, CBLB, AZIN1, LINC01588, CD27-AS1, TAPBPL, MIR195, TMEM151B, NPAT, TBC1D2B, GP1BA, ARID5A, MIR4638, TNIP2, GFI1, MRPS10, ATM, SH2D7, MIR4493, RBPJ, ESYT1, SLC20A1, MIR497, ZC3H10, CD47,
TRAPPC5, RN7SL836P, LINC01431, TRDJ1, TOP1, RFFL, ENTHD1, SNORD83B, SAMD10, PKM, RN7SL783P, QTMAN, HTT, RNASEK-C17orf49, DNAH1, SNN, PDE6H, HTT-AS, LINC02392, SCYL1, USP12-AS1, PTPN6, RAPGEF6, GLCCI1, PPM1N,
PTMA, SNORA79B, ERCC1, RNASEK, RN7SL794P, FOXO3, RNU7-60P, BACH1, SCYL3, ALOX12-AS1, AFF3, IL7R, MIR6088, HECTD1, VLDLR-AS1, EHD4, NSMCE1, GALE, MIR497HG, SMAD7, CLLU1-AS1, GNA12, GZF1, RNU6-100P, SLC7A7,
LINC01775, CIC, MED11, MRPL4, ANKDD1A, VIM-AS1, ERF, MRPL52, NCOA3, RN7SL306P, TBC1D31, MTHFD2, CXCL11, PLA2G4E-AS1, VIM, CLIP2, PSORS1C3, RSPH1, WDR82, IRAG2, TMEM154, SLC37A1, RNU6-951P, DHTKD1, DERL1,
PIK3C2B, NFX1, ELK4, TRDD3, GLYCTK, BTG2-DT, BTG2, LINC00189, CSRNP1, TP53INP2, GARIN4, FOSB, UGCG, RNA5SP489, PRPF6, SEC62-AS1, GLYCTK-AS1, SEC61B, SNORD42B, MYL6B, ALG2, EIF2S3, RAB5IF, SRGN, RNU6-1003P,
INHBE, RN7SKP9, RNU7-79P, RN7SL334P, LMNB1-DT, LMNB1, MYCBP2, CLINT1, DDX47, RN7SKP288, SLC9A8, RN7SL285P, PELP1, MANBAL, CYP11A1, MDS2, TMEM72-AS1, WRAP73, RNU7-1, ANXA2R, MAP3K5, CCDC88B, RN7SL108P, SNORD117, CCDC80,
TMPRSS3, DDX59, RASSF4, PDE4D, DUSP16, ACP5, MIR320C1, RPL41, PLEKHG1, TLCD5, LINC00309, RNA5SP362, FUCA1, FOXK2, RNU6-752P, CNGA1, PLEKHA4, TP73, MIDEAS, PARM1, SCARNA21B, AKR1A1, MAP1LC3B2, MEF2D, ZNF592,
ZNF688, IGLV4-69, ZFAT-AS1, ZNF516, CAP1, MIR135A1, VASH2, LAMB4, LINC02909, RNU6-170P, RCOR1, MIR1827, RABGGTA, ZNF516-DT, C12orf57, MALT1, PRAG1, IRF2, RNU6-677P, LY75-CD302, HNRNPLL, MUTYH, LY75, PEX13, FKBP5,
BCL6B, PCNX1, NUDT4, TOE1, LYPLA2, LINC02389, MKNK2, RASA3-IT1, ID3, GOLIM4, BCL6, RN7SL3, DENND1C, OR2B2, LRRC8D, CLEC4G, NEURL3, CDCA5, LINC00880, ZFPL1, USP6NL, RILPL2, RNU6-565P, ERP27, CHRNA9,
FLOT2, SEC11A, STX5, MTG1, MIR548P, RNU6-1329P, MIR4427, MIR1244-1, SPATA24, ZMAT3, KMT2B, TPCN1, RNASEH2A, TEX44, DRC10, ETS2, CHST2, JSRP1, RN7SL123P, CCDC107, GGA3, FAM43A, OAZ1, FOSL2, ST7-AS1,
SPAG7, ARHGEF3-AS1, KCNK1, GPR82, SNORA10, RN7SL600P, MIR4451, RNF216-IT1, WASF2, SBNO1, MIR8072, ATP5F1D, MIR7155, RPL23A, EIF3G, XPO6, HMSD, LINC01366, LINC01827, ST7-OT4, IL6R-AS1, SNORA64, MIR378I, PLXNC1, PROB1,
RN7SL416P, TMEM119, TMBIM6, SLC35H1, ACTA2, LYST, LINC02901, CIRBP-AS1, ADAMTSL4-AS1, IKBKB, SLC35E1, TSPAN12, PUS10, RN7SL36P, NEMF, SACK1E, NDUFB10, RNU6-212P, HSBP1L1, RANBP9, RN7SL473P, LINC01802, MRPS7
